Kinase: PRKCG (protein kinase C gamma)
Species: Homo sapiens
Database: KEA3, Cheng.PPI library
Content: binding partners compiled by Cheng and colleagues

Interacting proteins (50):
AFAP1, ANXA7, CASR, CCHCR1, CD5, CDC42, CHAT, CYTH2, DAB2, DVL2, EIF4E, EXOC5, GABRA1, GABRA4, GJA1, GJA3, GRIA4, GRIN1, GRIN2B, GRIN2D, GRK2, GRM5, GSK3A, HABP4, IRS1,
MARK4, NFE2L2, NOXA1, NRGN, NUMB, OCLN, PA2G4, PARD3, PARD6A, PARD6B, PDLIM5, PEBP1, PICK1, PNMA1, PPP1R14A, PTPN1, RGS2, RIGI, STXBP1, TIAM1, TOP2A, VTN, YWHAB, YWHAE, YWHAG
